GO0000276 mitochondrial proton transporting atp synthase complex coupling factor f o
Mus musculus, miEAA, miRWalk GO mature

microRNAs (2):
- mmu-miR-181b-5p
- mmu-miR-34b-5p
